Organism: Homo sapiens
Source: Enrichr library lncHUB lncRNA Co-Expression
Set type: genes whose expression correlates most with the named gene across public RNA-seq samples
Resource: https://amp.pharm.mssm.edu/lnchub/

Genes (100):
AARD ADAR ADSS2 AHCTF1 ARFGEF1 ARHGAP35 AZIN1 BLZF1 BROX C12orf60 C4orf17 CAPRIN1 CCDC91 CELSR1 CEP15 CERS6 COX6C CPNE3 CRABP2 CT62 CTPS2 DAP3 DCPH1 DDX10 EEIG2
EFHD1 EIF3H ENAH EPRS1 ESR1 FAM20B FSIP1 GATA3 GCLM GFRA1 GGPS1 GPATCH2 GRPR GTF2E1 HEATR1 HOXC13 IARS2 IRX5 ISG20L2 ITPRIPL2 JPT2 KCTD3 KIAA0040 LMX1B LURAP1L
MED13L MRPS30 NBN NBPF4 NDUFAF6 NKAIN1 NUP133 NVL NXPE3 PLEKHF2 PRLR RAB30 RABEP1 RAD21 RERG RMND1 RNF139 S100G SERTAD4 SIAH2 SLC35D4 SLC39A11 SLC4A7 SLC7A11 SOST
SPOPL STAU2 SYAP1 SYDE2 TASOR2 TBC1D9 TDRD5 TPD52 TRPS1 TTC39A TYW2 UBR5 UEVLD UGCG UTP23 VAV3 VCPIP1 VIRMA WASHC5 WWP1 XBP1 ZBTB41 ZFX ZNF552 ZNF623

Gene set: LINC00536
